# stabilizes

Organism: Homo sapiens
Source: Harmonizome dataset GeneRIF Biological Term Annotations
Set type: biological term
Association: gene-biological term associations from literature-supported statements describing functions of genes
Measurement: association by literature curation

Genes (336):
VHL, SRA1, PRKCZ, FANCD2, CDK1, POLR2M, TRPM8, MTOR, HAS2, GRIP1, SNCA, TNK2, PRKDC, FLI1, RAP1GAP, CDK7, SPRTN, CTNNB1, CHCHD3, FHOD1, ATM, TFAP2A, CCNB1, IKBKB, TOR1A,
STAT1, TSHR, MATK, PTGS2, TUBB, BRF1, FOXO3, F2RL3, KCNA5, APOE, ESR1, UBQLN1, BAG5, CFHR2, PSEN1, MAPT, DLL4, RAD50, SOD2, LIMA1, ERBB2, LYN, SGK1, RER1, PTPRB,
PSIP1, HPBP, APOA1, NPR1, PSENEN, NDEL1, CXCL8, SCRIB, EIF3E, AKT1, C1R, STAT2, CEACAM6, YBX1, CSK, ABCA1, PAX3, PLAUR, RBBP8, CIP2A, NR1D1, NCOA3, CXADR, DCX, ZFP91,
ERG, NHLRC1, PTPA, MYCNOS, CCND2, MPL, CASP2, KMT2C, PAK1, SOCS6, STAT3, TRAF3, BIRC5, ATXN7, KCNJ11, MRPL41, MAP3K5, RNF2, WIPF1, NFATC2, KCNH2, SNRNP48, PCBP2, TTR, CSNK2A1,
ABCB1, DSG2, KMT2D, UBE2D3, FSCN1, ACO1, BANP, ITGA2B, TERF2, PIK3C2B, TSN, GLI1, CDKN1A, AR, HLA-A, HSP90AB1, ANGPT1, REV1, RYR2, JAK2, MAP10, ALG2, PARK7, RHOC, CDH1,
F2, MAPK8, REPIN1, ZEB1, PPP2R2B, TAPBP, HSP90AA1, HDAC7, SMN1, GP1BA, CRYBB1, EIF4EBP1, CTBP2, MYCN, ING1, TLR4, ATR, PRKN, BCL2L10, MUC1, CHEK2, ITGA3, USP13, CFLAR, SEC31A,
DROSHA, LMO2, ACTR2, DGCR8, CTNND1, TLR3, ERCC6L, ABL1, SIRT6, TNF, HNRNPC, GBA1, NBN, ING2, SORL1, LTB4R, NFKB1, TFRC, GATA3, KRIT1, SCNN1A, COA3, SBDS, MAP9, CPAP,
CEP135, PLCG1, KCNK1, COL1A1, ARHGAP1, SREBF1, NPM1, GSK3B, PTPRJ, SCNN1G, USP15, TF, LRRK2, USP10, HSF1, APP, HBA1, MIR15A, SCNN1B, IFNAR2, TP63, KLF2, DDIT4, SEPTIN9, DLL1,
PRNP, GSTP1, VWF, FLT3, UBC, SCN4A, USP22, IL2, SEC23A, CLU, SELPLG, MCL1, WT1, EIF4E, ELAVL4, USP9X, SASS6, CFHR5, MIA, HAP1, STUB1, MYO1C, RAD51, CREBZF, EEF1E1,
NPY1R, USP20, EIF3A, ADAP2, MCM7, ERCC6, MITF, IFNGR2, EGR1, GDF2, ETS1, MYC, OGA, HBB, SYNCRIP, KIDINS220, PERP, PTEN, NF2, FN1, CFTR, AURKB, HIF1A, MRE11, CDKN1B,
CCL5, PDCD6, BCL2, PARN, MAP3K14, ITGB3, KPNA1, FGFR4, SEC23B, PRKCA, VAPB, CDC37, ROBO4, EPB41, SYNJ2BP, KCNQ1, EGFR, RPTOR, HLA-E, INPPL1, NUP50, ELN, MIR206, TGM2, SNAI1,
YAP1, TP53, RAN, IGF2BP1, EPAS1, TERF1, PAIP1, MIRLET7G, ARRB2, FTL, JUN, DACT1, HTR1A, BDNF, MT-ND1, AGTR1, MIRLET7D, REST, AJUBA, HSPA4, SIRT3, PLIN1, MDM2, CLIC1, BMI1,
TGFB1I1, SKP2, TINF2, IGF1R, ELAVL1, SCN5A, SFN, TXNIP, ADORA2A, PDIA2, RAE1, TEK, AHSP, ANXA2, DLG1, UBA2, RUNX2, ITGAL, WASL, HMOX1, NEDD4L, MIR16-1, HMGA2, CCNE1, SERPIND1,
RBCK1, RPL5, PEX19, LGALS3, YARS1, CNOT3, IFITM1, USP7, ACTN1, NOS3, F5
